# regulation of protein processing

Organism: Macaca mulatta
Source: Gene Ontology annotations
Aspect: biological process
Evidence codes: IEA electronic annotation

Any process that modulates the frequency, rate or extent of protein processing, a protein maturation process achieved by the cleavage of a peptide bond or bonds within a protein.

Genes annotated directly (3):
- CLN3 (CLN3 lysosomal/endosomal transmembrane protein, battenin): involved in, IEA
- RNF139 (ring finger protein 139): involved in, IEA
- PRSS37 (serine protease 37): involved in, IEA

Further genes annotated to more specific terms (26):
RHBDD1, CCBE1, CHAC1, ANXA2, MELTF, CTSZ, ASTL, TMEM98, NLRC4, SUFU, F12, SERPINE2, SERPINF2, HPN, GSK3B, NLRP7, CLEC3B, SERPINE1, PLGRKT, NKD2, LRRK2, TNP2, GAS1, MYH9, THBS1,
GSN

Identifier: GO:0070613
Synonyms: regulation of protein maturation by peptide bond cleavage
Parent terms: is a regulation of proteolysis; is a regulation of protein maturation
Regulates: regulates protein processing
Child terms with annotated genes: regulation of plasminogen activation (11); positive regulation of protein processing (16); negative regulation of protein processing (10); regulation of protein processing in phagocytic vesicle (2)
